Organism: Bos taurus
Source: Gene Ontology annotations
Aspect: biological process
Evidence codes: ISS sequence or structural similarity

Genes annotated directly (1):
- CLSTN3 (calsyntenin 3): involved in, ISS

Further genes annotated to more specific terms (12):
CASKIN1 CBLN1 GRID2 IL1RAP PTK2B VSTM5 LRFN4 PTPN13 LRRC4B PTPRS PRICKLE1 SEMA4A

GO term: regulation of excitatory synapse assembly
Any process that modulates the frequency, rate or extent of excitatory synapse assembly.
Identifier: GO:1904889
Synonyms: regulation of excitatory synapse formation
Parent terms: is a regulation of synapse assembly
Regulates: regulates excitatory synapse assembly
Child terms with annotated genes: regulation of postsynaptic density assembly (9); negative regulation of excitatory synapse assembly (2); positive regulation of excitatory synapse assembly (2)
